Gene list: large gene sets/upregulated common genes
Species: Homo sapiens
Database: Enrichr library Enrichr Users Contributed Lists 2020
Set type: gene lists contributed by users
Resource: https://maayanlab.cloud/Enrichr

Genes (43):
SNAP25, SERPINI1, CPVL, ANXA11, ATP10D, SLITRK4, LAYN, MICB, RPRML, GPD1L, TESC, TMCC3, MAOA, DPP10, PRSS12, RAB31, CD9, OLFML2A, NPTX2, CNTN1, B2M, GPR155, MIPEP, CTSB, SLC19A3,
EML6, ANO3, NID1, SMARCA2, TSPO, HSPA12A, CLIC6, CLDN11, TEX15, SLC4A11, MICA, ITIH5, CPNE4, GABRB2, KREMEN1, MCAM, CREG1, NMNAT2
